# aromatic amino acid biosynthetic process

Organism: Candidozyma auris
Source: Gene Ontology annotations
Aspect: biological process
Evidence codes: IEA electronic annotation

The chemical reactions and pathways resulting in the formation of an amino acid whose structure includes an aromatic ring.

Genes annotated directly: acts upstream of or within, IEA (9):
CJI97_000465, CJI97_003954, CJI97_002234, B9J08_003840, B9J08_002185, B9J08_003882, B9J08_002043, CJI97_003913, CJI97_001597

Further genes annotated to more specific terms (11):
CJI97_000379, CJI97_001216, CJI97_001913, CJI97_002305, CJI97_003017, CJI97_003537, CJI97_003604, CJI97_003855, CJI97_003946, CJI97_005123, CJI97_005329

Identifier: GO:0009073
Synonyms: aromatic amino acid family anabolism; aromatic amino acid family biosynthesis; aromatic amino acid family formation; aromatic amino acid family synthesis
Parent terms: is a aromatic amino acid metabolic process; is a carboxylic acid biosynthetic process
Child terms with annotated genes: L-histidine biosynthetic process (7); L-tryptophan biosynthetic process (2); L-tyrosine biosynthetic process (1); L-phenylalanine biosynthetic process (1)
